# ABCD4

Organism: Homo sapiens
Source: miEAA, NPInter mature

microRNAs (20):
hsa-miR-106a-3p, hsa-miR-1251-5p, hsa-miR-1285-3p, hsa-miR-135b-3p, hsa-miR-1827, hsa-miR-194-5p, hsa-miR-219a-5p, hsa-miR-296-3p, hsa-miR-3180-3p, hsa-miR-3192-5p, hsa-miR-342-3p, hsa-miR-34a-3p, hsa-miR-4266, hsa-miR-4279, hsa-miR-4300, hsa-miR-498-5p, hsa-miR-548p, hsa-miR-579-3p, hsa-miR-612, hsa-miR-93-3p
